Disease: dilated cardiomyopathy 1DD
Species: Rattus norvegicus
Database: Alliance of Genome Resources disease annotations
Description: A dilated cardiomyopathy that has material basis in mutation in the RBM20 gene on chromosome 10q25.
Identifier: DOID:0110447
Synonyms: CMD1DD; RBM20-related condition; RBM20-related disorders
Parent terms: is a autosomal dominant disease; is a dilated cardiomyopathy
Evidence codes: IEA electronic annotation

Associated genes (1):
- Rbm20 (RNA binding motif protein 20): implicated via orthology, IEA based on RBM20 (Hsa), Rbm20 (Mmu)
